Disease: Hoxha-Aliu syndrome
Species: Homo sapiens
Database: GenCC gene-disease validity submissions
Identifier: MONDO:0958005

Genes (1):
- ERI1 (exoribonuclease 1): moderate (autosomal recessive, G2P) PMID:28488351 PMID:36208065; strong (autosomal recessive, PanelApp Australia) PMID:37352860
